Organism: Homo sapiens
Source: Gene Ontology annotations
Aspect: biological process
Evidence codes: IDA direct assay; IMP mutant phenotype

Genes annotated directly (6):
- AFG2B (AAA ATPase AFG2B): involved in, IDA PMID:38554706
- ZNF574 (zinc finger protein 574): involved in, IDA PMID:40328246
- CINP (cyclin dependent kinase 2 interacting protein): involved in, IDA PMID:38554706
- METTL18 (methyltransferase 18, RPL3 N3(tau)-histidine): involved in, IMP PMID:33693809
- AFG2A (AAA ATPase AFG2A): involved in, IDA PMID:38554706
- AIRIM: involved in, IDA PMID:38554706

Complexes and other annotated entities (1):
- AFG2A (AAA ATPase AFG2A): involved in, IDA PMID:38554706

Further genes annotated to more specific terms (4):
KAT2B, NUDT16, RBM10, USP16

GO term: regulation of ribosome biogenesis
Any process that modulates the rate, frequency or extent of ribosome biogenesis. Ribosome biogenesis is the cellular process that results in the biosynthesis of constituent macromolecules, assembly, and arrangement of constituent parts of ribosome subunits.
Identifier: GO:0090069
Parent terms: is a regulation of cellular component biogenesis
Regulates: regulates ribosome biogenesis
Child terms with annotated genes: positive regulation of ribosome biogenesis (1); negative regulation of ribosome biogenesis (3)
